Organism: Homo sapiens
Source: Enrichr library OMIM Expanded
Set type: genes associated with a disease
Resource: http://www.omim.org/downloads

Genes (86):
JAK1, HDAC2, STAT3, DRD2, CAV1, ADRB2, EGFR, CCND1, CXCR2, DRD1, CAV3, THRA, LHCGR, APC, ARNT, CRHR1, PTPRK, ARHGEF4, NR2F1, TFAP2A, CTLA4, NKX2-1, CTBP1, GNAI2, JAK2,
CEBPA, HNF4A, ADCY2, GNAQ, BUB1, NCOR2, CDK1, POU2F1, CSNK2A1, HNF1A, FUS, PLAG1, ADCY5, SMAD1, EP300, HMGA2, RELA, DUOX2, AHR, AKAP13, PTK2, HSP90AA1, TSHB, SLC5A5, NHERF1,
CGA, NKX2-5, GLIS3, IGF1R, MEN1, GTF2B, GIPC1, AIP, GNAS, CTNNB1, HNF1B, PTPRU, CDX2, CREB1, PPP2CA, OPRD1, TG, IQGAP1, AXIN2, PAX8, PPARA, RGS18, CREBBP, TSHR, CSNK2A2,
FOS, PTGIR, ADCY1, ADORA2A, NFKB1, PRKACA, LHB, KPNA2, PIK3R1, VIPR1, PTPN13

Gene list: hypothyroidism
